GO term: regulation of myoblast differentiation
Species: Sus scrofa
Database: Gene Ontology annotations
Description: Any process that modulates the frequency, rate or extent of myoblast differentiation. A myoblast is a mononucleate cell type that, by fusion with other myoblasts, gives rise to the myotubes that eventually develop into skeletal muscle fibers.
Identifier: GO:0045661
Parent terms: is a regulation of cell differentiation
Regulates: regulates myoblast differentiation
Child terms with annotated genes: negative regulation of myoblast differentiation (11); positive regulation of myoblast differentiation (14); regulation of cardiac muscle cell myoblast differentiation (1)
Aspect: biological process
Evidence codes: IBA biological aspect of ancestor; IEA electronic annotation

Genes annotated directly (3):
- TRIP4 (thyroid hormone receptor interactor 4): involved in, IEA
- FLOT2 (flotillin 2): involved in, IBA; IEA
- KLHL41 (kelch like family member 41): involved in, IBA; IEA

Further genes annotated to more specific terms (24):
- AKIRIN1 (akirin 1)
- ANKRD2 (ankyrin repeat domain 2)
- DLL1 (delta like canonical Notch ligand 1)
- HIF1AN (hypoxia inducible factor 1 subunit alpha inhibitor)
- ID3 (inhibitor of DNA binding 3)
- IGFBP3 (insulin like growth factor binding protein 3)
- KAT5 (lysine acetyltransferase 5)
- LRRC8A (leucine rich repeat containing 8 VRAC subunit A)
- MAP3K5 (mitogen-activated protein kinase kinase kinase 5)
- MEF2C (myocyte enhancer factor 2C)
- MSTN (myostatin)
- MYF5 (myogenic factor 5)
- MYF6 (myogenic factor 6)
- MYOD1 (myogenic differentiation 1)
- MYOG (myogenin)
- NOTCH1 (notch receptor 1)
- PPARD (peroxisome proliferator activated receptor delta)
- PRICKLE1 (prickle planar cell polarity protein 1)
- SMYD1 (SET and MYND domain containing 1)
- SOX4 (SRY-box transcription factor 4)
- SOX9 (SRY-box transcription factor 9)
- SRA1 (steroid receptor RNA activator 1)
- TGFB1 (transforming growth factor beta 1)
- XKR8 (XK related 8)
